Transcription factor: ANAPC1 (anaphase promoting complex subunit 1)
Species: Homo sapiens
Database: TransmiR v3, ChIP-seq

Level 1: binding at a predicted promoter (2):
- hsa-mir-26b
- hsa-mir-6736

Level 2: binding at a promoter supported by high-throughput data (3):
hsa-mir-7976 hsa-mir-6825 hsa-mir-6726
